Organism: Homo sapiens
Source: Enrichr library Azimuth Cell Types 2021
Set type: marker genes of a cell type
Resource: https://azimuth.hubmapconsortium.org/

Genes (10):
- ACP5 (acid phosphatase 5, tartrate resistant)
- APOE (apolipoprotein E)
- C1QB (complement C1q B chain)
- C1QC (complement C1q C chain)
- FCER1G (Fc epsilon receptor Ig)
- HLA-DRA (major histocompatibility complex, class II, DR alpha)
- LAPTM5 (lysosomal protein transmembrane 5)
- SDS (serine dehydratase)
- SRGN (serglycin)
- TYROBP (transmembrane immune signaling adaptor TYROBP)

Gene set: Immune CL0000738
